# negative regulation of multicellular organism growth

Organism: Homo sapiens
Source: Gene Ontology annotations
Aspect: biological process
Evidence codes: IEA electronic annotation; ISS sequence or structural similarity

Any process that stops, prevents, or reduces the frequency, rate or extent of growth of an organism to reach its usual body size.

Genes annotated directly (4):
- GDF15 (growth differentiation factor 15): involved in, ISS; IEA
- GNAS (GNAS complex locus): involved in, ISS
- BBS2 (Bardet-Biedl syndrome 2): involved in, ISS
- PTCH1 (patched 1): involved in, ISS

Identifier: GO:0040015
Synonyms: negative regulation of body growth; negative regulation of body size
Parent terms: is a regulation of multicellular organism growth; is a negative regulation of developmental growth; is a negative regulation of multicellular organismal process
Regulates: negatively regulates multicellular organism growth
